Organism: Xenopus tropicalis
Source: Alliance of Genome Resources disease annotations
Evidence codes: IEA electronic annotation

Associated genes (1):
- hs6st2 (heparan sulfate 6-O-sulfotransferase 2): implicated via orthology, IEA based on HS6ST2 (Hsa)

Disease: Paganini-Miozzo syndrome
A syndromic X-linked intellectual disability characterized by global developmental delay, impaired intellectual development, high myopia, and mild dysmorphic facial features that has material basis in hemizygous mutation in the HS6ST2 gene on chromosome Xq26.2.
Identifier: DOID:0111843
Synonyms: HS6ST2-RELATED CONDITION; MENTAL RETARDATION, X-LINKED, SYNDROMIC, PAGANINI-MIOZZO TYPE; MRXSPM
Parent terms: is a syndromic X-linked intellectual disability; is a X-linked recessive disease; is a syndrome
